Organism: Xenopus laevis
Source: Alliance of Genome Resources disease annotations
Evidence codes: IEA electronic annotation

Associated genes (2):
- gh1.L (growth hormone 1 L homeolog): implicated via orthology, IEA based on GH1 (Hsa)
- gh1.S (growth hormone 1 S homeolog): implicated via orthology, IEA based on GH1 (Hsa)

Disease: isolated growth hormone deficiency type II
An isolated growth hormone deficiency characterized by autosomal dominant inheritance of low but detectable levels of GH1 resulting in variable degrees of dwarfism which are responsive to growth hormone therapy that has material basis in dominant negative mutations in the GH1 gene on chromosome 17q23.3.
Identifier: DOID:0060872
Synonyms: autosomal dominant isolated somatotropin deficiency; congenital IGHD type II; congenital isolated GH deficiency type II; congenital isolated growth hormone deficiency type II; IDIOPATHIC GROWTH HORMONE DEFICIENCY TYPE II; IGHD2
Parent terms: is a isolated growth hormone deficiency
